Gene set: PMC4528959 F6
Species: Homo sapiens
Database: Enrichr library PFOCR Pathways 2023
Study: PMC4528959
Set type: genes read from a pathway figure of a published paper
Resource: https://pfocr.wikipathways.org/

Genes (12):
ABI2, APC, CDC42, F2, FGD1, FGD3, FN1, GSN, INS, INS2, PXN, VCL
